Organism: Homo sapiens
Source: RegNetwork

Targets (4):
- CBX5 (chromobox 5)
- NR2F1 (nuclear receptor subfamily 2 group F member 1)
- NR2F2 (nuclear receptor subfamily 2 group F member 2)
- SUV39H1 (SUV39H1 histone lysine methyltransferase)

Regulator: BCL11B (BCL11 transcription factor B)
